GO term: negative regulation of protein localization to lysosome
Species: Homo sapiens
Database: Gene Ontology annotations
Description: Any process that stops, prevents or reduces the frequency, rate or extent of protein localization to lysosome.
Identifier: GO:0150033
Parent terms: is a regulation of protein localization to lysosome; is a negative regulation of protein localization
Regulates: negatively regulates protein localization to lysosome
Aspect: biological process
Evidence codes: IDA direct assay; IMP mutant phenotype

Genes annotated directly (2):
- AKT1 (AKT serine/threonine kinase 1): involved in, IDA (has input TSC2; part of cellular response to insulin stimulus; part of positive regulation of TORC1 signaling) PMID:24529379
- ROCK2 (Rho associated coiled-coil containing protein kinase 2): involved in, IMP (has input BACE1) PMID:24305806
